shikimate 3-dehydrogenase (NADP+) activity
Saccharomyces cerevisiae S288C, Gene Ontology annotations

Catalysis of the reaction: shikimate + NADP+ = 3-dehydroshikimate + NADPH + H+.

Identifier: GO:0004764
Parent terms: is a oxidoreductase activity, acting on the CH-OH group of donors, NAD or NADP as acceptor
Aspect: molecular function
Evidence codes: IDA direct assay; IEA electronic annotation; RCA reviewed computational analysis

Genes annotated directly (1):
- ARO1 (pentafunctional protein ARO1p): enables, IDA PMID:6355828; IEA; RCA (part of chorismate metabolic process; occurs in cytosol; has input hydron; has input 3-dehydroshikimate; has input NADPH(4-)); RCA (part of chorismate biosynthetic process; occurs in cytosol; has input hydron; has input 3-dehydroshikimate; has input NADPH(4-)); 1 more
